Adenosquamous Carcinoma
Homo sapiens, Harmonizome dataset DisGeNET Gene-Disease Associations

A squamous cell carcinoma that contains squamous cells and gland-like cells. (Human Disease Ontology, DOID_4830)

Link: https://www.disgenet.org/browser/0/1/0/C0206623
Set type: disease
Association: gene-disease associations curated from genetic association studies
Measurement: genetic association by data aggregation from genome-wide association and other genetic association studies

Genes (96):
- SCN1A (sodium voltage-gated channel alpha subunit 1)
- ARHGEF2 (Rho/Rac guanine nucleotide exchange factor 2)
- HCLS1 (hematopoietic cell-specific Lyn substrate 1)
- UVRAG (UV radiation resistance associated)
- TP53 (tumor protein p53)
- LMO4 (LIM domain only 4)
- CD80 (CD80 molecule)
- SRC (SRC proto-oncogene, non-receptor tyrosine kinase)
- MAPK1 (mitogen-activated protein kinase 1)
- CDX1 (caudal type homeobox 1)
- FGFR1 (fibroblast growth factor receptor 1)
- CDKN2A (cyclin dependent kinase inhibitor 2A)
- PTMS (parathymosin)
- SATB1 (SATB homeobox 1)
- MMP7 (matrix metallopeptidase 7)
- IFITM1 (interferon induced transmembrane protein 1)
- TYMS (thymidylate synthetase)
- GOPC (golgi associated PDZ and coiled-coil motif containing)
- HES1 (hes family bHLH transcription factor 1)
- ARID1A (AT-rich interaction domain 1A)
- NR4A2 (nuclear receptor subfamily 4 group A member 2)
- TP63 (tumor protein p63)
- CALR (calreticulin)
- ERBB3 (erb-b2 receptor tyrosine kinase 3)
- BRCA1 (BRCA1 DNA repair associated)
- PTMA (prothymosin alpha)
- RABEPK (Rab9 effector protein with kelch motifs)
- DSP (desmoplakin)
- MET (MET proto-oncogene, receptor tyrosine kinase)
- WNT5A (Wnt family member 5A)
- PIP (prolactin induced protein)
- FBLIM1 (filamin binding LIM protein 1)
- SIGLEC7 (sialic acid binding Ig like lectin 7)
- NACC1 (nucleus accumbens associated 1)
- EGFR (epidermal growth factor receptor)
- PSMD7 (proteasome 26S subunit, non-ATPase 7)
- VIM (vimentin)
- KRT18 (keratin 18)
- CDH1 (cadherin 1)
- IL2RB (interleukin 2 receptor subunit beta)
- ESR1 (estrogen receptor 1)
- NLK (nemo like kinase)
- XRCC1 (X-ray repair cross complementing 1)
- PAX8 (paired box 8)
- KIT (KIT proto-oncogene, receptor tyrosine kinase)
- KDR (kinase insert domain receptor)
- ARMH1 (armadillo like helical domain containing 1)
- RPE65 (retinoid isomerohydrolase RPE65)
- CRTC1 (CREB regulated transcription coactivator 1)
- PTEN (phosphatase and tensin homolog)
- STK11 (serine/threonine kinase 11)
- FLT1 (fms related receptor tyrosine kinase 1)
- NQO1 (NAD(P)H quinone dehydrogenase 1)
- MGLL (monoglyceride lipase)
- SMARCA2 (SWI/SNF related BAF chromatin remodeling complex subunit ATPase 2)
- CDX2 (caudal type homeobox 2)
- ROR2 (ROR family WNT receptor 2)
- MAML2 (mastermind like transcriptional coactivator 2)
- KHSRP (KH-type splicing regulatory protein)
- KRT19 (keratin 19)
- MST1 (macrophage stimulating 1)
- AR (androgen receptor)
- LANCL1 (LanC like glutathione S-transferase 1)
- CTNNB1 (catenin beta 1)
- CKAP4 (cytoskeleton associated protein 4)
- TCF3 (transcription factor 3)
- TNFRSF1B (TNF receptor superfamily member 1B)
- CD82 (CD82 molecule)
- SOX2 (SRY-box transcription factor 2)
- SART3 (spliceosome associated factor 3, U4/U6 recycling protein)
- NKX2-1 (NK2 homeobox 1)
- PDGFRA (platelet derived growth factor receptor alpha)
- PIK3CA (phosphatidylinositol-4,5-bisphosphate 3-kinase catalytic subunit alpha)
- ALK (ALK receptor tyrosine kinase)
- CLEC10A (C-type lectin domain containing 10A)
- CAV1 (caveolin 1)
- SOX10 (SRY-box transcription factor 10)
- MUC6 (mucin 6, oligomeric mucus/gel-forming (gene/pseudogene))
- PGK1 (phosphoglycerate kinase 1)
- RPSA (ribosomal protein SA)
- ERBB2 (erb-b2 receptor tyrosine kinase 2)
- KRT5 (keratin 5)
- NUTM1 (NUT midline carcinoma family member 1)
- EBNA1BP2 (EBNA1 binding protein 2)
- ROS1 (ROS proto-oncogene 1, receptor tyrosine kinase)
- KRT7 (keratin 7)
- IL9 (interleukin 9)
- EML4 (EMAP like 4)
- ZNF582 (zinc finger protein 582)
- PSIP1 (PC4 and SRSF1 interacting protein 1)
- CD274 (CD274 molecule)
- IL10 (interleukin 10)
- TGFBR2 (transforming growth factor beta receptor 2)
- RASSF1 (Ras association domain family member 1)
- CUX1 (cut like homeobox 1)
- KRAS (KRas proto-oncogene, GTPase)
